# cell morphogenesis involved in neuron differentiation

Organism: Drosophila melanogaster
Source: Gene Ontology annotations
Aspect: biological process
Further genes annotated only to more specific terms: 398
Evidence codes: IMP mutant phenotype

The process in which the structures of a neuron are generated and organized. This process occurs while the initially relatively unspecialized cell is acquiring the specialized features of a neuron.

Genes annotated directly (1):
- Fas2 (Fasciclin 2): involved in, IMP PMID:16055111

Identifier: GO:0048667
Synonyms: neuron morphogenesis involved in differentiation
Parent terms: is a cell morphogenesis; part of neuron development
Child terms with annotated genes: axonogenesis (307); photoreceptor cell morphogenesis (17); dendrite morphogenesis (132)
